ZBP1 (Homo sapiens): relations recorded in curated interaction databases

ZBP1 interacts with AGO1 (IntAct) [PMID 17932509]; AGO2 (IntAct) [PMID 17932509]; AURKB (BioGRID) [PMID 31586073]; BCKDHA (IntAct/BioGRID) [PMID 30833792]; BCKDK (IntAct/BioGRID) [PMID 30833792]; BIRC2 (BioGRID) [PMID 36268590]; CASP8 (BioGRID) [PMID 36268590]; CFLAR (BioGRID) [PMID 36268590]; CHMP4B (BioGRID) [PMID 31586073]; CTBP1 (BioGRID) [PMID 21903422]; CTBP2 (BioGRID) [PMID 21903422]; CYLD (BioGRID) [PMID 36268590]; ECT2 (BioGRID) [PMID 31586073]; FMR1 (BioGRID) [PMID 21903422]; HTT (IntAct) [PMID 32814053]; IKBKB (BioGRID) [PMID 36268590]; IRF3 (HPRD) [PMID 17618271]; KDM1A (BioGRID) [PMID 21903422]; KIF14 (BioGRID) [PMID 31586073]; KIF23 (BioGRID) [PMID 31586073]; KLHL12 (BioGRID) [PMID 25416956]; KRR1 (IntAct) [PMID 19590578]; MAP3K7 (BioGRID) [PMID 36268590]; MDH2 (IntAct/BioGRID) [PMID 30833792]; NSA2 (IntAct/BioGRID) [PMID 30833792].
ZBP1 interacts with ORC3 (BioGRID) [PMID 21903422]; OTULIN (BioGRID) [PMID 36268590]; PALD1 (BioGRID) [PMID 21903422]; PLXDC2 (BioGRID) [PMID 21903422]; RAB34 (IntAct/BioGRID) [PMID 30021884]; RBCK1 (BioGRID) [PMID 36268590]; RIPK1 (IntAct/BioGRID) [PMID 22817896, 36268590]; RIPK3 (IntAct/BioGRID) [PMID 19590578, 36268590, 888800001028]; RNF31 (BioGRID) [PMID 36268590]; SHARPIN (BioGRID) [PMID 36268590]; SIAH1 (BioGRID) [PMID 25416956]; TBK1 (HPRD) [PMID 17618271]; TRAF3 (BioGRID) [PMID 21903422]; TRIM34 (BioGRID) [PMID 35065966]; TRIP6 (BioGRID) [PMID 25416956]; VPS35 (BioGRID) [PMID 21903422]; ZNF516 (BioGRID) [PMID 21903422]; ZNF740 (IntAct/BioGRID) [PMID 30833792].